Organism: Homo sapiens
Source: Enrichr library CORUM
Set type: subunits of a protein complex or assembly
Resource: http://mips.helmholtz-muenchen.de/genre/proj/corum/

Genes (18):
POLA1, POLD3, POLE, POLD2, POLE2, POLE3, TOP2A, POLE4, POLD4, POLD1, POLA2, PRIM1, PRIM2, TOP1, RPA1, RFC1, TOP2B, PCNA

Gene set: DNA synthesome complex (17 subunits) (human)
